Organism: Homo sapiens
Source: Orphanet rare diseases and associated genes

Associated genes (1):
- TNFRSF11A (TNF receptor superfamily member 11a): disease-causing germline mutation(s), PMID:10615125

Disease: Familial expansile osteolysis
A rare primary bone dysplasia characterized by abnormal bone metabolism with bone pain, deformity, pathological fractures, early conductive hearing loss, and dental abnormalities. Focal bone lesions are typically found in the appendicular skeleton and consist of progressively expanding lytic areas, while generalized disordered bone modeling and altered trabecular pattern are the result of the multifocal, progressive nature of the disease. Age of onset is variable, mode of inheritance is autosomal dominant.
Identifier: ORPHA:85195
Parent terms: is a Primary osteolysis
